# Paresthesia

Organism: Homo sapiens
Source: DisGeNET, all sources
Class: Disease or Syndrome

Score 0.3 or more (2):
PMP22 INS

Score 0.1 to 0.3 (106):
- MTHFR (methylenetetrahydrofolate reductase)
- ALAD (aminolevulinate dehydratase)
- APP (amyloid beta precursor protein)
- FAS (Fas cell surface death receptor)
- CCND1 (cyclin D1)
- BMPR1A (bone morphogenetic protein receptor type 1A)
- SERPING1 (serpin family G member 1)
- C4A (complement C4A (Chido/Rodgers blood group))
- CACNA1A (calcium voltage-gated channel subunit alpha1 A)
- CALR (calreticulin)
- CAPN1 (calpain 1)
- CAPN3 (calpain 3)
- CASR (calcium sensing receptor)
- LYST (lysosomal trafficking regulator)
- CLCNKB (chloride voltage-gated channel Kb)
- CCR1 (C-C motif chemokine receptor 1)
- TYMP (thymidine phosphorylase)
- GBE1 (1,4-alpha-glucan branching enzyme 1)
- CBLIF (cobalamin binding intrinsic factor)
- GLA (galactosidase alpha)
- GNA11 (G protein subunit alpha 11)
- GNAS (GNAS complex locus)
- MSH6 (mutS homolog 6)
- HBB (hemoglobin subunit beta)
- HINT1 (histidine triad nucleotide binding protein 1)
- HLA-B (major histocompatibility complex, class I, B)
- HLA-DQB1 (major histocompatibility complex, class II, DQ beta 1)
- HLA-DRB1 (major histocompatibility complex, class II, DR beta 1)
- HMBS (hydroxymethylbilane synthase)
- IL10 (interleukin 10)
- IL12A (interleukin 12A)
- JAK2 (Janus kinase 2)
- KCNJ1 (potassium inwardly rectifying channel subfamily J member 1)
- KIF5A (kinesin family member 5A)
- KRAS (KRas proto-oncogene, GTPase)
- LIFR (LIF receptor subunit alpha)
- EPCAM (epithelial cell adhesion molecule)
- MEFV (MEFV innate immunity regulator, pyrin)
- MEN1 (menin 1)
- MLH1 (mutL homolog 1)
- MPL (MPL proto-oncogene, thrombopoietin receptor)
- MSH2 (mutS homolog 2)
- MT-CO1 (mitochondrially encoded cytochrome c oxidase I)
- MT-CO2 (mitochondrially encoded cytochrome c oxidase II)
- MT-CO3 (mitochondrially encoded cytochrome c oxidase III)
- MT-ND1 (mitochondrially encoded NADH dehydrogenase 1)
- MT-ND4 (mitochondrially encoded NADH dehydrogenase 4)
- MT-ND5 (mitochondrially encoded NADH dehydrogenase 5)
- MT-ND6 (mitochondrially encoded NADH dehydrogenase 6)
- MT-TF (mitochondrially encoded tRNA phenylalanine)
- MT-TH (mitochondrially encoded tRNA histidine)
- MT-TL1 (mitochondrially encoded tRNA leucine 1 (UUA/G))
- MT-TQ (mitochondrially encoded tRNA glutamine)
- MT-TS1 (mitochondrially encoded tRNA serine 1 (UCN))
- MT-TS2 (mitochondrially encoded tRNA serine 2 (AGU/C))
- MT-TW (mitochondrially encoded tRNA tryptophan)
- NAGA (alpha-N-acetylgalactosaminidase)
- NAGLU (N-acetyl-alpha-glucosaminidase)
- PDCD1 (programmed cell death 1)
- PIK3CA (phosphatidylinositol-4,5-bisphosphate 3-kinase catalytic subunit alpha)
- PMS1 (PMS1 homolog 1, mismatch repair system component)
- PMS2 (PMS1 homolog 2, mismatch repair system component)
- POLG (DNA polymerase gamma, catalytic subunit)
- RPS20 (ribosomal protein S20)
- SCN4A (sodium voltage-gated channel alpha subunit 4)
- SLC2A1 (solute carrier family 2 member 1)
- SLC12A1 (solute carrier family 12 member 1)
- SLC12A3 (solute carrier family 12 member 3)
- SLC20A2 (solute carrier family 20 member 2)
- STAT4 (signal transducer and activator of transcription 4)
- TGFBR2 (transforming growth factor beta receptor 2)
- THPO (thrombopoietin)
- TK2 (thymidine kinase 2)
- TLR4 (toll like receptor 4)
- TNFRSF1A (TNF receptor superfamily member 1A)
- TP53 (tumor protein p53)
- CUBN (cubilin)
- PABPN1 (poly(A) binding protein nuclear 1)
- KLRC4 (killer cell lectin like receptor C4)
- STX16 (syntaxin 16)
- AIP (AHR interacting HSP90 co-chaperone)
- CTDP1 (CTD phosphatase 1)
- GNA14 (G protein subunit alpha 14)
- MFN2 (mitofusin 2)
- SH2B3 (SH2B adaptor protein 3)
- SLC19A2 (solute carrier family 19 member 2)
- SEPTIN9 (septin 9)
- FAN1 (FANCD2 and FANCI associated nuclease 1)
- PTPN22 (protein tyrosine phosphatase non-receptor type 22)
- MLH3 (mutL homolog 3)
- STRN4 (striatin 4)
- RRM2B (ribonucleotide reductase regulatory TP53 inducible subunit M2B)
- ATL1 (atlastin GTPase 1)
- ERAP1 (endoplasmic reticulum aminopeptidase 1)
- TET2 (tet methylcytosine dioxygenase 2)
- SCYL1 (SCY1 like pseudokinase 1)
- SEMA4A (semaphorin 4A)
- FKRP (fukutin related protein)
- OPA3 (outer mitochondrial membrane lipid metabolism regulator OPA3)
- AMN (amnion associated transmembrane protein)
- GPR101 (G protein-coupled receptor 101)
- PRRT2 (proline rich transmembrane protein 2)
- IL23R (interleukin 23 receptor)
- UBAC2 (UBA domain containing 2)
- BCL2L2-PABPN1 (BCL2L2-PABPN1 readthrough)
- IL12A-AS1 (IL12A antisense RNA 1)

Score below 0.1, mostly text-mined (13):
- ZNF35 (zinc finger protein 35)
- ATP1A1 (ATPase Na+/K+ transporting subunit alpha 1)
- CSF2 (colony stimulating factor 2)
- GJB1 (gap junction protein beta 1)
- GPT (glutamic--pyruvic transaminase)
- GSTP1 (glutathione S-transferase pi 1)
- HOXB7 (homeobox B7)
- LAMC2 (laminin subunit gamma 2)
- NTRK1 (neurotrophic receptor tyrosine kinase 1)
- TCEA1 (transcription elongation factor A1)
- TPM3 (tropomyosin 3)
- TTR (transthyretin)
- TWIST1 (twist family bHLH transcription factor 1)

UMLS: C0030554
